# Resistance to thyroid stimulating hormone

Organism: Homo sapiens
Source: Enrichr library Rare Diseases GeneRIF Gene Lists
Set type: genes associated with a disease
Resource: https://www.ncbi.nlm.nih.gov/gene/about-generif

Genes (37):
TSHR, VEGFA, ABCB4, MTHFR, NCOR2, RXRG, ABCB1, PRKAR1A, AHSG, GNRHR, GNAS, TRH, ZNF764, DIO2, LEPR, NCOR1, CGA, HAMP, THRB, F5, PPARA, DDIT3, F2, THRA, MYL4,
AMY1A, STC1, PROM1, LEP, PIK3CA, MIR146B, RBP4, SHBG, PDE4D, PPARG, ADIPOQ, INS
